# GO0001839 neural plate morphogenesis

Organism: Mus musculus
Source: miEAA, miRWalk GO mature

microRNAs (2):
- mmu-let-7b-5p
- mmu-miR-17-5p
